microRNA set: myosin binding (GO:0017022)
Species: Mus musculus
Database: miEAA, GO Annotations indirect mature

microRNAs (86):
mmu-miR-344e-3p mmu-miR-7b-5p mmu-miR-149-5p mmu-miR-133a-3p mmu-miR-124-3p mmu-miR-425-5p mmu-miR-3473b mmu-miR-16-5p mmu-miR-1952 mmu-miR-297a-5p mmu-miR-34c-5p mmu-miR-377-3p mmu-miR-374c-5p mmu-miR-342-3p mmu-miR-3065-5p mmu-miR-758-3p mmu-miR-1941-3p mmu-miR-181c-5p mmu-miR-301b-3p mmu-miR-362-3p mmu-miR-19a-3p mmu-miR-3057-3p mmu-miR-31-5p mmu-miR-329-3p mmu-miR-466l-5p
mmu-miR-466i-5p mmu-miR-1907 mmu-miR-466f mmu-miR-3072-3p mmu-miR-34b-5p mmu-miR-466n-5p mmu-miR-322-5p mmu-miR-503-5p mmu-miR-466k mmu-miR-369-3p mmu-miR-466h-5p mmu-miR-466m-5p mmu-miR-717 mmu-miR-669f-3p mmu-miR-381-3p mmu-miR-3074-5p mmu-miR-155-5p mmu-miR-568 mmu-miR-879-5p mmu-miR-19b-3p mmu-miR-297b-5p mmu-miR-5135 mmu-miR-804 mmu-miR-195a-5p mmu-miR-539-3p
mmu-miR-1950 mmu-miR-466d-5p mmu-miR-692 mmu-miR-3059-5p mmu-miR-374b-5p mmu-miR-26a-5p mmu-miR-181b-5p mmu-miR-15a-5p mmu-miR-1298-5p mmu-miR-340-5p mmu-miR-664-3p mmu-miR-297c-5p mmu-miR-337-3p mmu-miR-363-5p mmu-miR-762 mmu-miR-181a-5p mmu-miR-3089-5p mmu-miR-1929-5p mmu-miR-210-3p mmu-miR-3097-3p mmu-miR-669m-5p mmu-miR-344d-3p mmu-miR-7a-5p mmu-miR-17-5p mmu-miR-3473c
mmu-miR-466j mmu-miR-136-5p mmu-miR-497a-5p mmu-let-7b-5p mmu-miR-410-3p mmu-miR-541-5p mmu-miR-15b-5p mmu-miR-1195 mmu-miR-466l-3p mmu-miR-9-5p mmu-miR-181d-5p
